PMC10178469__F2
Homo sapiens, Harmonizome dataset PFOCR Pathway Figure Associations 2024

Downstream signaling pathway of TLRs (Pathway Figure Optical Character Recognition, )

Study: PMC10178469
Link: https://pfocr.wikipathways.org/figures/PMC10178469__F2.html
Set type: pathway
Association: protein-pathway associations extracted from figures in published literature
Measurement: association by literature curation

Genes (7):
- TLR8 (toll like receptor 8)
- MAL (mal, T cell differentiation protein (MAL blood group))
- TLR7 (toll like receptor 7)
- TLR3 (toll like receptor 3)
- TLR4 (toll like receptor 4)
- MYD88 (MYD88 innate immune signal transduction adaptor)
- TLR9 (toll like receptor 9)
